# Zinc fingers 3CxxC-type (Z3CXXC)

Organism: Homo sapiens
Source: HGNC gene groups

These genes encode proteins containing a domain with several pairs of CxxC motifs, referred to as 3CxxC-type zinc finger which is found in 3CxxC-type zinc finger proteins, such as zygote arrest protein 1 (ZAR1) and its homologues, ZAR1-like proteins, and receptor-transporting proteins 1-5 (RTP1-5). Only one pair of cysteines is associated with a highly conserved histidine residue.

Members (8):
- RTP1 (receptor transporter protein 1)
- ZCCHC24 (zinc finger CCHC-type containing 24)
- RTP5 (receptor transporter protein 5 (putative))
- RTP3 (receptor transporter protein 3)
- ZAR1 (zygote arrest 1)
- ZAR1L (zygote arrest 1 like)
- RTP4 (receptor transporter protein 4)
- RTP2 (receptor transporter protein 2)

Identifier: HGNC group 137
Parent terms: subgroup of Zinc fingers
